Curated Gene Ontology annotations of one organism
Evidence codes: ISS sequence or structural similarity

FAR/SIP/STRIPAK complex (cellular component, GO:0090443)
- CTTNBP2 (Cortactin-binding protein 2): part of, ISS

Golgi apparatus (cellular component, GO:0005794)
- PRNP (Major prion protein): located in, ISS
- PCSK9 (Proprotein convertase subtilisin/kexin type 9): located in, ISS

P-body (cellular component, GO:0000932)
- TRIM5 (Tripartite motif-containing protein 5): located in, ISS

apical plasma membrane (cellular component, GO:0016324)
- CFTR (Cystic fibrosis transmembrane conductance regulator): located in, ISS

caveola (cellular component, GO:0005901)
- CAV2 (Caveolin-2): located in, ISS PMID:15703204

cell surface (cellular component, GO:0009986)
- PCSK9: located in, ISS

cytoplasm (cellular component, GO:0005737)
- PCSK9: located in, ISS
- TES (Testin): located in, ISS
- BGLAP (Osteocalcin): located in, ISS
- TRIM5: located in, ISS

cytoplasmic ribonucleoprotein granule (cellular component, GO:0036464)
- TRIM5: located in, ISS

cytosol (cellular component, GO:0005829)
- SNCA (Alpha-synuclein): located in, ISS

dendritic spine (cellular component, GO:0043197)
- CTTNBP2: located in, ISS

early endosome (cellular component, GO:0005769)
- CFTR: located in, ISS
- PCSK9: located in, ISS

early endosome membrane (cellular component, GO:0031901)
- CFTR: located in, ISS

endoplasmic reticulum (cellular component, GO:0005783)
- PCSK9: located in, ISS

endoplasmic reticulum membrane (cellular component, GO:0005789)
- CFTR: located in, ISS

external side of plasma membrane (cellular component, GO:0009897)
- CCR5 (C-C chemokine receptor type 5): located in, ISS

extracellular exosome (cellular component, GO:0070062)
- APOE (Apolipoprotein E): located in, ISS

extracellular matrix (cellular component, GO:0031012)
- APOE: located in, ISS

extracellular region (cellular component, GO:0005576)
- SNCA: located in, ISS
- APOC1 (Apolipoprotein C-I): located in, ISS
- APOC2 (Apolipoprotein C-II): located in, ISS
- APOE: located in, ISS
- BGLAP: located in, ISS

extracellular vesicle (cellular component, GO:1903561)
- APOE: located in, ISS

high-density lipoprotein particle (cellular component, GO:0034364)
- APOE: part of, ISS

intermediate-density lipoprotein particle (cellular component, GO:0034363)
- APOE: part of, ISS

late endosome (cellular component, GO:0005770)
- PCSK9: located in, ISS

low-density lipoprotein particle (cellular component, GO:0034362)
- APOE: part of, ISS

lysosome (cellular component, GO:0005764)
- PCSK9: located in, ISS

membrane (cellular component, GO:0016020)
- CFTR: located in, ISS
- SNCA: located in, ISS

membrane raft (cellular component, GO:0045121)
- PRNP: colocalizes with, ISS

multivesicular body, internal vesicle (cellular component, GO:0097487)
- APOE: located in, ISS

nucleus (cellular component, GO:0005634)
- CFTR: located in, ISS
- SNCA: located in, ISS
- TRIM5: located in, ISS

perinuclear region of cytoplasm (cellular component, GO:0048471)
- CAV2: located in, ISS PMID:18081315

pi-body (cellular component, GO:0071546)
- ASZ1 (Ankyrin repeat, SAM and basic leucine zipper domain-containing protein 1): located in, ISS

plasma membrane (cellular component, GO:0005886)
- CFTR: located in, ISS
- PRNP: located in, ISS
- CCR5: located in, ISS

plasma membrane raft (cellular component, GO:0044853)
- CAV2: located in, ISS PMID:15569306

recycling endosome membrane (cellular component, GO:0055038)
- CFTR: located in, ISS

synapse (cellular component, GO:0045202)
- SNCA: located in, ISS

very-low-density lipoprotein particle (cellular component, GO:0034361)
- APOE: part of, ISS

activation of innate immune response (biological process, GO:0002218)
- TRIM5: involved in, ISS

bicarbonate transport (biological process, GO:0015701)
- CFTR: involved in, ISS

brain development (biological process, GO:0007420)
- BGLAP: involved in, ISS

caveola assembly (biological process, GO:0070836)
- CAV2: involved in, ISS PMID:12633858

cellular response to cAMP (biological process, GO:0071320)
- CFTR: involved in, ISS

cellular response to forskolin (biological process, GO:1904322)
- CFTR: involved in, ISS

cellular response to insulin stimulus (biological process, GO:0032869)
- BGLAP: involved in, ISS

chloride transmembrane transport (biological process, GO:1902476)
- CFTR: involved in, ISS

cholesterol efflux (biological process, GO:0033344)
- APOE: involved in, ISS

chylomicron remnant clearance (biological process, GO:0034382)
- APOE: involved in, ISS

cognition (biological process, GO:0050890)
- BGLAP: involved in, ISS

endoplasmic reticulum organization (biological process, GO:0007029)
- CAV2: involved in, ISS

glucose homeostasis (biological process, GO:0042593)
- BGLAP: involved in, ISS

high-density lipoprotein particle assembly (biological process, GO:0034380)
- APOE: involved in, ISS

intermediate-density lipoprotein particle clearance (biological process, GO:0071831)
- APOE: involved in, ISS

intracellular pH elevation (biological process, GO:0051454)
- CFTR: involved in, ISS

learning or memory (biological process, GO:0007611)
- BGLAP: involved in, ISS

lipoprotein biosynthetic process (biological process, GO:0042158)
- APOE: involved in, ISS

low-density lipoprotein particle receptor catabolic process (biological process, GO:0032802)
- PCSK9: involved in, ISS

male meiotic nuclear division (biological process, GO:0007140)
- ASZ1: involved in, ISS

melanosome organization (biological process, GO:0032438)
- APOE: involved in, ISS

membrane hyperpolarization (biological process, GO:0060081)
- CFTR: involved in, ISS

mitochondrion organization (biological process, GO:0007005)
- CAV2: involved in, ISS

multicellular organismal-level water homeostasis (biological process, GO:0050891)
- CFTR: involved in, ISS

negative regulation of amyloid fibril formation (biological process, GO:1905907)
- APOE: involved in, ISS

negative regulation of bone development (biological process, GO:1903011)
- BGLAP: involved in, ISS

negative regulation of cell population proliferation (biological process, GO:0008285)
- TES: involved in, ISS

negative regulation of endothelial cell proliferation (biological process, GO:0001937)
- CAV2: involved in, ISS

neuron projection development (biological process, GO:0031175)
- APOE: involved in, ISS

obsolete vesicle docking (biological process, GO:0048278)
- CAV2: involved in, ISS PMID:12743374

positive chemotaxis (biological process, GO:0050918)
- MET (Hepatocyte growth factor receptor): involved in, ISS

positive regulation of MAPK cascade (biological process, GO:0043410)
- TRIM5: involved in, ISS

positive regulation of amyloid-beta clearance (biological process, GO:1900223)
- APOE: involved in, ISS

positive regulation of canonical NF-kappaB signal transduction (biological process, GO:0043123)
- TRIM5: involved in, ISS

positive regulation of dopamine receptor signaling pathway (biological process, GO:0060161)
- CAV2: involved in, ISS PMID:15569306

positive regulation of endothelial cell chemotaxis (biological process, GO:2001028)
- MET: involved in, ISS

positive regulation of neurotransmitter secretion (biological process, GO:0001956)
- BGLAP: involved in, ISS

protein K63-linked ubiquitination (biological process, GO:0070534)
- TRIM5: involved in, ISS

regulation of lipopolysaccharide-mediated signaling pathway (biological process, GO:0031664)
- TRIM5: involved in, ISS

regulation of neuron apoptotic process (biological process, GO:0043523)
- PCSK9: involved in, ISS

regulation of testosterone biosynthetic process (biological process, GO:2000224)
- BGLAP: involved in, ISS

response to endoplasmic reticulum stress (biological process, GO:0034976)
- CFTR: involved in, ISS

semaphorin-plexin signaling pathway (biological process, GO:0071526)
- MET: involved in, ISS

skeletal muscle fiber development (biological process, GO:0048741)
- CAV2: involved in, ISS

sperm capacitation (biological process, GO:0048240)
- CFTR: involved in, ISS

spermatogenesis (biological process, GO:0007283)
- ASZ1: involved in, ISS

transepithelial water transport (biological process, GO:0035377)
- CFTR: involved in, ISS

transposable element silencing (biological process, GO:0010526)
- ASZ1: involved in, ISS

triglyceride-rich lipoprotein particle clearance (biological process, GO:0071830)
- APOE: involved in, ISS

type B pancreatic cell proliferation (biological process, GO:0044342)
- BGLAP: involved in, ISS

very-low-density lipoprotein particle clearance (biological process, GO:0034447)
- APOE: involved in, ISS

vesicle fusion (biological process, GO:0006906)
- CAV2: involved in, ISS PMID:12743374

ATP hydrolysis activity (molecular function, GO:0016887)
- CFTR: enables, ISS

C-C chemokine receptor activity (molecular function, GO:0016493)
- CCR5: enables, ISS

D1 dopamine receptor binding (molecular function, GO:0031748)
- CAV2: enables, ISS PMID:15569306

apolipoprotein binding (molecular function, GO:0034185)
- PCSK9: enables, ISS

bicarbonate transmembrane transporter activity (molecular function, GO:0015106)
- CFTR: enables, ISS

chloride channel activity (molecular function, GO:0005254)
- CFTR: enables, ISS

chloride channel inhibitor activity (molecular function, GO:0019869)
- CFTR: enables, ISS

chloride transmembrane transporter activity (molecular function, GO:0015108)
- CFTR: enables, ISS

copper ion binding (molecular function, GO:0005507)
- SNCA: enables, ISS
- PRNP: enables, ISS

heparan sulfate proteoglycan binding (molecular function, GO:0043395)
- APOE: enables, ISS

heparin binding (molecular function, GO:0008201)
- APOE: enables, ISS

hormone activity (molecular function, GO:0005179)
- BGLAP: enables, ISS

identical protein binding (molecular function, GO:0042802)
- SNCA: enables, ISS
- APOE: enables, ISS

intracellularly ATP-gated chloride channel activity (molecular function, GO:0005260)
- CFTR: enables, ISS

low-density lipoprotein particle binding (molecular function, GO:0030169)
- PCSK9: enables, ISS

low-density lipoprotein particle receptor binding (molecular function, GO:0050750)
- APOE: enables, ISS

pattern recognition receptor activity (molecular function, GO:0038187)
- TRIM5: enables, ISS

structural constituent of bone (molecular function, GO:0008147)
- BGLAP: enables, ISS

ubiquitin-protein transferase activity (molecular function, GO:0004842)
- TRIM5: enables, ISS

very-low-density lipoprotein particle binding (molecular function, GO:0034189)
- PCSK9: enables, ISS

zinc ion binding (molecular function, GO:0008270)
- TES: enables, ISS

Organism: Ateles geoffroyi
